# protein phosphatase type 2A complex

Organism: Canis lupus familiaris
Source: Gene Ontology annotations
Aspect: cellular component
Evidence codes: IBA biological aspect of ancestor; IEA electronic annotation

A protein complex that has protein serine/threonine phosphatase activity that is polycation-stimulated (PCS), being directly stimulated by protamine, polylysine, or histone H1; it constitutes a subclass of several enzymes activated by different histones and polylysine, and consists of catalytic, scaffolding, and regulatory subunits. The catalytic and scaffolding subunits form the core enzyme, and the holoenzyme also includes the regulatory subunit.

Genes annotated directly (1):
- PPP2R1B (protein phosphatase 2 scaffold subunit Abeta): part of, IBA; IEA

Genes annotated directly: part of, IEA (11):
PPP2R2C, PPP2R5E, PPP2R3A, PPP2R2A, PTPA, PPP2CB, PPP2CA, PPP2R3B, PPP2R5B, PPP2R2B, PPP2R1A

Genes annotated directly: part of, IEA; IBA (4):
- PPP2R2D (protein phosphatase 2 regulatory subunit Bdelta)
- PPP2R5A (protein phosphatase 2 regulatory subunit B'alpha)
- PPP2R5C (protein phosphatase 2 regulatory subunit B'gamma)
- PPP2R5D (protein phosphatase 2 regulatory subunit B'delta)

Identifier: GO:0000159
Synonyms: PP2A complex
Parent terms: is a protein serine/threonine phosphatase complex
